# morphology phenotype

Organism: Caenorhabditis elegans
Source: WormBase phenotype annotations
Further genes annotated only to more specific terms: 4339

Animals exhibit variations in the form, structure or composition of any of its parts compared to control animals.

Genes whose perturbation gives this phenotype (38):
- ubc-14 (Ubiquitin-conjugating enzyme E2 G2): (RNAi) WBPaper00005337
- tat-5 (Phospholipid-transporting ATPase;putative phospholipid-transporting ATPase tat-5): (RNAi) WBPaper00032240
- dnj-11 (DnaJ homolog subfamily C member 2): (allele) WBPaper00031670
- mom-2 (Protein mom-2): (allele) WBPaper00024383
- vab-10 (Calponin-homology (CH) domain-containing protein;GAR domain-containing protein;Microtubule-actin cross-linking factor 1;Nesprin-1;Spectrin beta chain): (allele) WBPaper00053697
- let-429: (allele) WBPaper00001474
- pho-1 (Intestinal acid phosphatase): (allele) WB:WBVar00000672
- pxn-1 (Peroxidasin homolog pxn-1): (allele) WBPaper00037647
- vpr-1 (Major sperm protein): (allele) WB:WBVar00250404
- ubc-9 (SUMO-conjugating enzyme UBC9): (RNAi) WBPaper00005337
- skr-8 (Skp1-related protein): (RNAi) WBPaper00005128
- emb-9 (Collagen alpha-1(IV) chain): (allele) WBPaper00053697
- skr-10 (Skp1-related protein): (RNAi) WBPaper00005128
- tat-3 (Phospholipid-transporting ATPase): (RNAi) WBPaper00032240
- skr-9 (Skp1-related protein): (RNAi) WBPaper00005128
- epi-1 (Laminin-like protein epi-1): (RNAi) WBPaper00032026
- sbp-1 (Processed sterol regulatory element binding protein sbp-1): (RNAi) WBPaper00024532
- skr-7 (Skp1-related protein): (RNAi) WBPaper00005128
- smo-1 (Small ubiquitin-related modifier): (RNAi) WBPaper00005337
- unc-52 (Basement membrane proteoglycan;Basement membrane-specific heparan sulfate proteoglycan core protein;Ig-like domain-containing protein): (allele) WBPaper00053697
- lin-17 (Frizzled-4): (allele) WBPaper00024383
- odc-1 (Ornithine decarboxylase): (allele) WB:WBVar00239131
- let-2 (Collagen alpha-2(IV) chain): (allele) WBPaper00053697
- tat-4 (Phospholipid-transporting ATPase): (RNAi) WBPaper00032240
- spon-1 (Spondin-1): (allele) WBPaper00053697
- let-327: (allele) WBPaper00001474
- tat-2 (Phospholipid-transporting ATPase): (RNAi) WBPaper00032240
- let-805 (Fibronectin type-III domain-containing protein;SHOCT domain-containing protein): (allele) WBPaper00053697
- spl-1 (Sphingosine-1-phosphate lyase): (RNAi) WBPaper00005941
- ned-8 (Ubiquitin-like protein NEDD8): (RNAi) WBPaper00005337
- ubc-12 (NEDD8-conjugating enzyme ubc-12): (RNAi) WBPaper00005337
- sptf-3 (Specificity protein transcription factor 3): (allele) WBPaper00040151
- F29B9.5 (Thioredoxin domain-containing protein): (RNAi) WBPaper00005337
- dapk-1 (Death-associated protein kinase dapk-1;non-specific serine/threonine protein kinase): (allele) WBPaper00033131
- xbp-1 (X-box-binding protein 1): (allele) WBPaper00041512
- lin-18 (Inactive tyrosine-protein kinase RYK): (allele) WBPaper00024383
- flh-1 (FLYWCH transcription factor 1): (allele) WBPaper00032187
- let-472: (allele) WBPaper00001474

Identifier: WBPhenotype:0000520
Synonyms: morphology abnormal; morphology variant
Parent terms: is a anatomical phenotype
Child terms with annotated genes: pigmentation phenotype (485); cell morphology variant (2746); organ system morphology variant (2273); organism morphology variant (2037); pericellular component morphology variant (211)
